Vesicoureteral reflux
Homo sapiens, Enrichr library Jensen DISEASES

Set type: genes associated with a disease
Resource: http://diseases.jensenlab.org/

Genes (26):
PLEKHF1, PALM, C16orf95, FGFRL1, OGA, RUSF1, LRIG2, UPK1A, UPK2, SOX17, UPK1B, DSTYK, PAX2, C1orf87, MCU, MEOX2, ZCCHC14, AGTR2, REN, CRP, SLIT2, ROBO2, SCIN, UPK3A, PALMD,
UBTD2
